C1orf87 (Homo sapiens): relations recorded in curated interaction databases

C1orf87 interacts with AKAP9 (IntAct/BioGRID) [PMID 28514442, 33961781]; APP (BioGRID) [PMID 21244100, 21832049]; CDK5RAP2 (IntAct/BioGRID) [PMID 28514442, 33961781]; FKBP15 (IntAct/BioGRID) [PMID 28514442]; HEPACAM (IntAct/BioGRID) [PMID 28514442, 33961781]; HERC1 (IntAct/BioGRID) [PMID 28514442, 33961781]; LRRK2 (IntAct/BioGRID) [PMID 29513927]; MINPP1 (IntAct/BioGRID) [PMID 28514442, 33961781]; PCNT (IntAct/BioGRID) [PMID 28514442, 33961781]; PDE4DIP (IntAct/BioGRID) [PMID 28514442, 33961781]; PPM1B (IntAct/BioGRID) [PMID 28514442, 33961781]; PPP2R2D (IntAct/BioGRID) [PMID 28514442, 33961781]; RPS16 (IntAct/BioGRID) [PMID 30021884]; SAAL1 (BioGRID) [PMID 32296183]; SARM1 (IntAct/BioGRID) [PMID 28514442, 33961781]; SNX1 (IntAct/BioGRID) [PMID 28514442, 33961781]; SNX2 (IntAct/BioGRID) [PMID 28514442, 33961781]; SNX5 (IntAct/BioGRID) [PMID 28514442, 33961781]; UBR2 (BioGRID) [PMID 33961781]; UBR4 (IntAct/BioGRID) [PMID 28514442].